# GCUCCUU

Organism: Homo sapiens
Source: miEAA, miRBase Seed family mature

microRNAs (1):
- hsa-miR-4448
